Transcription factor: Mafg (Maf bZIP transcription factor G)
Species: Mus musculus
Database: DoRothEA
Confidence scale: A (highest, curated) to E (lowest, predicted from motifs or co-expression)

Confidence C, positive mode of regulation (36):
Abcc1, Abl1, Ablim3, Arhgef3, Cep112, Ctif, Dchs2, Egln3, Eif4g3, Fmn1, Hdac4, Kazn, Ksr1, Lyplal1, Med15, Nabp1, Nqo1, Pde4d, Plxna2, Rapgef1, Rere, Rgs3, Samd4, Scin, Slc40a1,
Slc44a1, Smad3, Stau2, Tafa2, Tbc1d14, Tcf4, Tec, Tiam2, Tjp2, Tsc22d2, Zbtb20
